Organism: Homo sapiens
Source: Harmonizome dataset Pathway Commons Protein-Protein Interactions
Set type: interacting protein
Association: protein-protein associations from low-throughput or high-throughput protein-protein interaction data
Measurement: association by data aggregation

Genes (1070):
ACSL5, CYTH1, BZW2, ZWILCH, NHERF2, EHD4, QARS, CATSPERD, RBM12, ACTG1, KRT5, MYG1, TACSTD2, CACNA1B, TRIM28, HSDL2, SRP68, NUP210, STOM, ZYX, SRP14, PRMT1, RHOC, EPB41, RPL31,
RPS7, HNRNPF, DDX6, PRDX3, RPS25, SNRPB, NANS, LRRC59, CBX3, NAP1L1, ILF2, COPA, CACNG4, PLLP, CACYBP, RPN1, OAT, COMMD5, TRPV3, COPE, S100A2, NCBP1, AGR2, CNN1, PDIA6,
SORL1, PDS5A, PHB1, MTHFD1, PPL, UNC45A, EEF2, CACNB1, CORO1B, FNTA, EIF2AK2, MAPK8, AP2M1, MATR3, RPL5, SRSF1, CPNE3, MCM3, RPL28, PDHB, TCP1, SLC25A5, SEC22B, MCM6, RPS26,
CYFIP1, HNRNPK, RAB35, FAR2, VCL, GSTO1, ITGB4, TMX1, IMMT, ECPAS, HNRNPR, ST13, TPR, MROH1, RCN2, DDX5, YES1, ITGA6, CD44, CAPZB, GNAI2, CCT3, ACOT13, GAR1, RAB11A,
RPL17, NUCLEOLIN, LSM12, PDIA4, CPNE1, ORAI1, BMP2K, EPS15, CASP10, COPS7A, RPL37, CUL2, CAPG, TGM2, HMGB1, PFKM, PYGB, HNRNPH1, PI4KA, FAU, RPS24, XPO7, SYNCRIP, AIP, CDC123,
RTCA, SMC1A, CORO1C, PLAA, GTPBP4, GCN1, WDR11, HSPE1, KPNB1, PRKDC, MYL6B, RPS11, NPM1, ACSL3, RPSA, BROX, THEM6, LDHA, PDIA3, TBC1D4, EHD1, TFAM, PUF60, C1orf216, VAPA,
GNA11, ANXA7, PSAT1, ADD3, CROCC, GPN1, GLMN, IPO5, TIAM1, PARP1, GLS, CLINT1, SEC16A, FUBP1, PTBP1, ELMO1, SMG1, LRRFIP2, GDI2, ESYT2, TMEM33, LIMA1, ALDH1B1, DNAJB1, RAB7A,
PFKP, KRT2, RAB5C, SELENBP1, MRPL16, SMC3, DIMT1, TALDO1, KHDRBS1, RALB, HUWE1, DES, CLIC2, LGALS1, SNX2, MAPRE1, FKBP4, HSPB1, LTN1, STXBP3, MSN, MACF1, TFPT, MAP4, NIPSNAP1,
FCSK, PSMB1, HSPA7, RPS3, AP2A1, SF3B1, RPS4X, CALR, TPT1, H2AC1, MYO1C, VPS26A, U2AF2, AHNAK, GLUD2, OSBP, FLNC, NARS1, YWHAZ, TP73, RBM14, RPS23, DUSP23, COMT, EIF4A1,
PPIF, MYL6, TRPC5, RBMX, LDHB, RPS3A, CTNNB1, ARPC4, FIG4, FLNB, PFKFB2, HTR3B, TNPO1, MARCKSL1, CANX, CNOT1, HADHA, TPCN2, MYO6, LCP1, NDUFA2, EXO1, PDXK, TRPV6, RPL27A,
LRBA, EZR, FTSJ1, TRPV2, ELAVL1, PGK1, ARF1, SAR1A, ITGB1, VDAC1, SNAPIN, STON2, SF1, NAT10, YWHAB, KNTC1, YWHAQ, HSPD1, SAXO6, H2AZ2, SCP2, TK1, HTR3C, RPN2, UBA1,
PLS1, PHGDH, RPS10, ACTN1, IGF2BP3, CD59, PDCD5, PRMT5, P2RX1, MPP1, SCCPDH, PRDX6, CATSPER2, TPM1, ATP5PO, CLCA1, APEX1, ATP5F1C, PPP5C, SEPTIN9, PAFAH1B2, HNRNPA2B1, PRKCB, SLC3A2, RAP2B,
SART3, PLEK2, PAN2, SERPINB1, LRPPRC, DAB2, SRSF9, S100A11, HSPA1B, CTTN, TPD52L2, MME, USP15, RPL36, UBC, HDAC1, SF3A2, NDUFA9, RIPK3, SEPTIN11, YBX3, MCOLN1, TTC39B, RPL21, KLC1,
AIMP1, DHX9, SLC25A3, CHUK, RYK, MCM2, DIAPH1, RPL7, KRT18, KRT8, MYL4, MAPK1, XPO5, PGAM5, APOA2, NUP98, TRPV5, RYR1, H1-10, MX1, COG6, MUC13, STIP1, RAB15, ARL1,
CACNB4, PAIP1, RAB14, MPO, SIPA1, MAGED2, PRKCA, HSD17B4, LIN7C, EIF5B, NEDD4, KYNU, MRPS34, MRTO4, ST13P4, WNK1, MYH9, MRPS23, LMNA, TRPC3, PPIB, SFXN1, COPS3, ARFGEF2, RABL6,
GMPS, PHLDB1, HNRNPD, RPL4, IQGAP3, VSNL1, MARCKS, POLR1C, CACNA1D, SRP72, PTPN1, STAG2, COPS6, ARHGDIB, PAXIP1, DNAJA2, RTN4, THOC1, MVB12A, NADSYN1, HLA-A, FANCI, VPS51, ANP32B, MDH1,
TRPA1, RPA2, MYH11, DRG1, SNRPE, XRCC6, PHB2, SPTBN1, CASP3, MYH14, RPS13, DSTN, TFRC, G6PD, BRCA1, HADHB, COPS8, GAPDH, C11orf58, PDLIM5, RALY, TKFC, ARHGAP1, CYC1, PLCD3,
CFL1, RPL29, RTRAF, CLNS1A, PCMT1, RAB11B, ACACA, ATP6V1E1, G3BP1, DVL2, UBE2M, ACSL4, BCAR3, ITPR1, PSMD13, TIMM9, RHEB, PSMD2, HSPH1, ACTA1, CAPNS1, SEC24C, ENO1, PSMG2, PTBP3,
RBBP4, GRN, NUDT4, ARCN1, RAC1, PFKL, CPT1A, COPS2, RIGI, SMAP2, RAB5B, SGTA, PDZD8, CCT5, STX3, CNN2, ACLY, SSB, H2BC11, VDAC2, ACTR3, CUL4A, MCC, NIPSNAP2, NHP2,
PRPF19, ATP2A3, KLC4, CD46, UQCRC2, PSMB5, H1-0, RAB10, CAPRIN1, RAE1, ILK, SUPT5H, NECAP2, ATP6V1C1, ATP6V1A, DYNC1I2, HSPA1L, NCKAP1, EEF1D, TRPC7, RRAS, CLIC1, MDN1, SRPK1, ADCY8,
ARL2, CELF2, C11ORF48, TRPV1, HSPA2, LRRK2, USO1, RPLP0, ZW10, TPI1, APOBEC3C, CHCHD3, PSMB3, AP1B1, RPL13A, CLTA, TUBB6, OXSR1, KRAS, FLOT2, SNX5, ABCF1, BAG2, SEC23IP, VIM,
MYO1E, TMOD1, PIP4K2C, MYH10, UBE2O, UBQLN2, SPTAN1, NCAPG, RPS8, ATF2, MDH2, IQGAP2, ACTB, CNGA1, UCK2, IDI1, MDC1, YWHAE, CACNB2, ELOB, RAB6A, EPB41L2, TJP1, CYCS, COPB2,
PSMG1, PSMD11, PLCB3, IPO4, PPP2CA, RDX, SET, MYO1F, CKAP5, HLA-H, RPL12, C1QBP, RACK1, FBXO5, BABAM2, VDAC3, GSTK1, HLA-B, FLOT1, FARSB, SEC61A1, MRPL13, CCT4, POLR2C, ASAH1,
B3GAT3, HBA2, TRPC1, ITGA5, ACTA2, ATAD3A, CATSPERB, CACNA1C, EPCAM, CDK2, RCC1, RPS14, FUS, XPO4, ITPR3, SLC25A24, FSCN1, SSBP1, NTPCR, PRKN, KRT1, RALA, UBXN1, AKR1C1, SETD3,
DYNC1LI2, DDOST, EIF1B, TRPM2, PSMA5, PSMB2, IL1RAPL1, PLA2G4A, NACA, TRAP1, PICALM, STARD10, AP2A2, ADAP1, ATXN2L, PCBP1, CDH1, RSU1, FKBP1B, PSMA6, ESYT1, NUP155, SERPINH1, PAICS, TRPM7,
CHMP4B, DDX18, ZC3H15, CATSPER3, DYNC1H1, MINPP1, EIF5A, RPS16, VTA1, HMGA1, CPSF6, TKT, RPS28, SND1, OLA1, CATSPER4, KRT10, DNM2, DLD, LMO7, HDAC8, SCRIB, TXNDC5, SH3BGRL2, APMAP,
SNX1, GNB2, HSP90B1, AARS1, PSMC6, ANXA2, NHERF1, UQCRC1, NUP205, LBR, ATP2B2, TRPV4, CIRBP, LASP1, ATP2B1, COPG1, MRPS12, FEN1, ACSS2, ACTN4, ITGA2, KRT7, STAT1, CSNK2B, TLN1,
PITPNB, LGALS4, ATP2A2, CD9, HTR3D, ANXA11, ITPR2, RAB2B, RPL24, CACNA1E, NAA15, SERBP1, GSTP1, PTPN9, FNTB, RPL18, MS4A5, MUC2, HOOK2, FGFBP1, STAT3, CAPZA2, ARF5, SNX9, CDK1,
NDUFA5, CLTC, MRPS28, SEPTIN2, RPL19, SRP9, SNX4, ELOC, SRSF3, UBQLN1, ARHGAP8, RPS18, TJP3, STX4, H2BC12L, S100A4, STIM1, ATP6V1H, CBS, PGAM1, RPL6, FASN, MYDGF, TRPM1, SEC31A,
S100A10, IMPDH2, AGPS, KIF5B, PPP2R1A, RNF2, CHMP2A, NAPG, HNRNPU, TRPC4AP, LGALS3, AXIN1, RPA1, SNRPA, ARHGEF1, CACNG2, DDX47, TMEM109, MYO18A, CYTH3, RPL23A, PPID, TTC9C, SEC23A, SGPL1,
COPS7B, H1-5, HNRNPA0, ANPEP, TRPM8, TTLL12, KRT31, SHMT2, GNE, XPNPEP3, YTHDF2, FH, COPS4, RPA3, PLEKHA6, TPM4, MYL12B, ILF3, DCTN2, PRDX1, USP39, SUMO4, RPL14, HNRNPH2, NME2P1,
EMD, WSB1, RAD21, TMPO, SLC25A12, ANXA1, GALE, UBE2L3, COPG2, IKBKE, ERO1A, VAC14, TSPAN8, GDI1, AKT1, EPS8, DTYMK, FERMT3, PPP1CA, PLIN3, AP2B1, KXD1, POTEE, CACNA2D3, BSG,
SRP54, STXBP5, NSF, RPS29, ADD1, EIF3B, PSMD1, AP3S1, EPN1, RAB2A, PCNA, HAX1, PSMA2, RYR3, SUB1, AHSG, COG4, SFN, ANXA3, SEC23B, GNPAT, MAD1L1, PKM, PDAP1, GART,
MCOLN2, HMGB2, PPIA, FKBP5, GPA33, HTR3A, CLTCL1, FDFT1, ACTBL2, DHX15, SLC25A13, COASY, ERP29, PFN1, SNHG32, ALDOA, IQGAP1, TPCN1, XPO1, MRPS6, MAPK3, CACNA1A, CSNK2A1, HSPG2, SLIRP,
PLEC, SEC61B, RPL22, ITGA4, CYTH2, SNU13, TRDN, PCBP2, RPL35, GSK3B, TRPM6, BZW1, MCOLN3, KIDINS220, BPNT1, YWHAG, DNAAF5, CALM1, EIF3F, HK1, PTGES2, STAU1, COG1, RPS17, PKN2,
ERAP1, TUBB4B, GFAP, SSRP1, NDUFS3, KARS1, EEF1B2, ARRB1, FANCD2, ATP1A1, XPOT, VPS35, PELP1, SRI, COLGALT1, SQOR, TMOD3, MYO1B, NOP58, IFRD1, RPL8, RPL38, SERPINB6, EIF3K, GLUD1,
ERLIN2, CPSF7, TARS1, SARNP, SUPT16H, CHCHD1, CSK, OGA, RPS15A, AHCY, EFTUD2, TAGLN2, CNGB1, RPLP2, RPL32, TUBB, ETHE1, PTER, RPS6, HCLS1, HNRNPAB, CNOT9, GLRX3, IGF2R, KANK2,
NAPA, HNRNPA1, ARPC3, ANXA5, SNAP23, DDX39B, MDM2, PDCD10, RPS9, RAP1B, TRPC6, RUVBL2, REPS1, PRPF4, CCDC22, CALU, IARS2, STRN3, HSPA9, ZSCAN2, IFIT3, TMOD2, ACADVL, PABPC1, SEPTIN7,
YWHAH, CFTR, FN1, VASP, ARF6, HSP90AB1, RAC2, TPM2, ACP1, NEK2, CES2, RCC2, CAND1, PTGES3, PA2G4, MAST2, SLC2A1, RYR2, PDCD6, ATP6V1B2, QKI, EIF5, RPL23, AP3D1, PSAP,
COPS5, SMCHD1, KPNA2, YBX1, RPS2, SF3A3, PRPS2, AFDN, EMG1, LLGL2, ATP2B3, RPL15, AIMP2, SP1, CUL3, ARF4, GRPEL1, DDX1, PPP2R2A, RANBP1, PRDX5, FLNA, ATP2B4, U2AF1, VPS28,
CCT2, EFHD2, DHX30, BAG6, COPB1, ARF3, TP53I3, CACNA2D2, PABPN1, SLC25A1, TRPM3, EXOC4, CAP1, CACNB3, EIF4H, EIF3H, ATP5F1A, DNM1L, CLTB, HSPA5, RTCB, TRPC4, ACBD5, RPL36A, HSPA8,
GNAI3, LAP3, NDUFV2, WFS1, CAPZA1, HNRNPDL, CS, TMED10, PIGS, SH3GL2, CTNND1, ATP5F1B, CATSPERG, CATSPER1, RAN, COPZ1, CEP170, P4HB, SVIL, UBE2N, ALYREF, GANAB, SMAD3, HSP90AA1, SNRNP70,
ITGAV, PLD2, RBM39, NUMA1, BASP1, SNRPD3, EIF4A2, CSE1L, EIF3M, RPS15, MAP7, EIF2S3, RPL10A, RNH1, BCAP31, NSDHL, TPD52, XRCC5, CLIC5, EIF6

Gene set: TPM3
tropomyosin 3. This gene encodes a member of the tropomyosin family of actin-binding proteins. Tropomyosins are dimers of coiled-coil proteins that provide stability to actin filaments and regulate access of other actin-binding proteins. Mutations in this gene result in autosomal dominant nemaline myopathy and other muscle disorders. This locus is involved in translocations with other loci, including anaplastic lymphoma receptor tyrosine kinase (ALK) and neurotrophic tyrosine kinase receptor type 1 (NTRK1), which result in the formation of fusion proteins that act as oncogenes. There are numerous pseudogenes for this gene on different chromosomes. Alternative splicing results in multiple transcript variants. [provided by RefSeq, May 2013] (NCBI Entrez Gene Database, 7170)
Link: http://www.ncbi.nlm.nih.gov/gene/7170
